# rRNA processing

Organism: Mus musculus
Source: Gene Ontology annotations
Aspect: biological process
Evidence codes: IBA biological aspect of ancestor; IDA direct assay; IEA electronic annotation; IGI genetic interaction; IMP mutant phenotype; ISA sequence alignment; ISO sequence orthology; ISS sequence or structural similarity; NAS non-traceable author statement

Any process involved in the conversion of a primary ribosomal RNA (rRNA) transcript into one or more mature rRNA molecules.

Genes annotated directly (19):
- Bop1 (block of proliferation 1): acts upstream of or within, IMP PMID:10891491; IGI with Pes1 PMID:15225545 | involved in, IEA
- Bud23 (BUD23, rRNA methyltransferase and ribosome maturation factor): involved in, IBA; IEA
- Dcaf13 (DDB1 and CUL4 associated factor 13): involved in, IDA PMID:30283081
- Ddx47 (DEAD box helicase 47): involved in, ISS; IBA; IEA; ISO
- Imp3 (IMP3, U3 small nucleolar ribonucleoprotein): acts upstream of or within, IGI with UniProtKB:P32899 PMID:12655004 | involved in, IBA
- Las1l (LAS1-like (S. cerevisiae)): involved in, IEA; ISS; ISO
- Lyar (Ly1 antibody reactive clone): involved in, ISS; IBA; IEA; ISO
- Mrm2 (mitochondrial rRNA methyltransferase 2): involved in, NAS PMID:1761539; IEA; ISO
- Npm3 (nucleoplasmin 3): acts upstream of or within, IDA PMID:15596447
- Nsun4 (NOL1/NOP2/Sun domain family, member 4): involved in, IBA; ISO
- Pes1 (pescadillo ribosomal biogenesis factor 1): acts upstream of or within, IGI with Bop1 PMID:15225545; IMP PMID:15225545; ISO
- Pop5 (processing of precursor 5, ribonuclease P/MRP family (S. cerevisiae)): acts upstream of or within, ISA PMID:11413139
- Rcl1 (RNA terminal phosphate cyclase-like 1): acts upstream of or within, ISA PMID:10790377
- Rps27 (ribosomal protein S27): involved in, ISS; IBA; ISO
- Rps6 (ribosomal protein S6): acts upstream of or within, IMP PMID:16357222; IMP PMID:17000767 | involved in, ISO
- Rps7 (ribosomal protein S7): involved in, IBA; IEA; ISO
- Rrp7a (ribosomal RNA processing 7 homolog A): involved in, ISS; IBA; IEA
- Wdr55 (WD repeat domain 55): involved in, IMP PMID:18769712
- Wdr74 (WD repeat domain 74): involved in, ISS; IBA; IEA; ISO

Genes annotated directly: involved in, ISO (5):
Rnasel, Rpl5, Rps19, Rpl7, Rps24

Genes annotated directly: involved in, IBA (16):
Nsun2, Wdr18, Pop4, Myef2, Pih1d1, Nop53, Pih1d2, Pelp1, Bysl, Mrto4, Nol6, Rps27l, Ebna1bp2, Hnrnpm, Ddx49, Ddx10

Genes annotated directly: involved in, IEA; IBA (5):
Utp14a, Utp15, Utp14b, Esf1, Imp4

Genes annotated directly: involved in, ISS; ISO (4):
- Nop2 (NOP2 nucleolar protein)
- Utp20 (UTP20 small subunit processome component)
- Rrp36 (ribosomal RNA processing 36)
- Nol8 (nucleolar protein 8)

Genes annotated directly: involved in, IEA (31):
- Brix1 (BRX1, biogenesis of ribosomes)
- Dicer1 (dicer 1, ribonuclease type III)
- Dimt1 (DIM1 rRNA methyltransferase and ribosome maturation factor)
- Dis3 (DIS3 homolog, exosome endoribonuclease and 3'-5' exoribonuclease)
- Drosha (drosha, ribonuclease type III)
- Eri1 (exoribonuclease 1)
- Fbl (fibrillarin)
- Fbll1 (fibrillarin-like 1)
- Ftsj3 (FtsJ RNA 2'-O-methyltransferase 3)
- Gemin4 (gem nuclear organelle associated protein 4)
- Heatr1 (HEAT repeat containing 1)
- Mphosph10 (M-phase phosphoprotein 10 (U3 small nucleolar ribonucleoprotein))
- Pdcd11 (programmed cell death 11)
- Ppan (peter pan homolog)
- Pwp1 (PWP1 homolog, endonuclein)
- Rbfa (ribosome binding factor A)
- Rexo4 (REX4, 3'-5' exonuclease)
- Rmrp (RNA component of mitochondrial RNAase P)
- Rpf1 (ribosome production factor 1 homolog)
- Rpf2 (ribosome production factor 2 homolog)
- Rrp1 (ribosomal RNA processing 1)
- Rrp15 (ribosomal RNA processing 15 homolog)
- Rrp1b (ribosomal RNA processing 1B)
- Tbl3 (transducin (beta)-like 3)
- Tfb1m (transcription factor B1, mitochondrial)
- Tsr3 (TSR3 20S rRNA accumulation)
- Utp11 (UTP11 small subunit processome component)
- Utp18 (UTP18 small subunit processome component)
- Utp25 (UTP25 small subunit processome component)
- Wdr36 (WD repeat domain 36)
- Ybey (ybeY metallopeptidase)

Genes annotated directly: involved in, IEA; ISO (16):
- Mrm3 (mitochondrial rRNA methyltransferase 3)
- Rpl35a (ribosomal protein L35A)
- Myg1 (melanocyte proliferating gene 1)
- Rpl14 (ribosomal protein L14)
- Rps25 (ribosomal protein S25)
- Sbds (SBDS ribosome maturation factor)
- Rps16 (ribosomal protein S16)
- Exosc3 (exosome component 3)
- Pin4 (peptidyl-prolyl cis/trans isomerase, NIMA-interacting, 4 (parvulin))
- Rpl11 (ribosomal protein L11)
- Rps17 (ribosomal protein S17)
- Mrm1 (mitochondrial rRNA methyltransferase 1)
- Rps28 (ribosomal protein S28)
- Rps15 (ribosomal protein S15)
- Mterf4 (mitochondrial transcription termination factor 4)
- Mettl5 (methyltransferase 5, N6-adenosine)

Genes annotated directly: involved in, ISS; IEA; ISO (5):
Ddx27 Mtrex Rrp9 Nvl Rpl27

Further genes annotated to more specific terms (91):
- Aatf (apoptosis antagonizing transcription factor)
- Abt1 (activator of basal transcription 1)
- C1d (C1D nuclear receptor co-repressor)
- Ddx18 (DEAD box helicase 18)
- Ddx52 (DExD box helicase 52)
- Ddx54 (DEAD box helicase 54)
- Ddx55 (DEAD box helicase 55)
- Dkc1 (dyskeratosis congenita 1, dyskerin)
- Eif6 (eukaryotic translation initiation factor 6)
- Emg1 (EMG1 N1-specific pseudouridine methyltransferase)
- Ercc2 (excision repair cross-complementing rodent repair deficiency, complementation group 2)
- Eri2 (exoribonuclease 2)
- Eri3 (exoribonuclease 3)
- Exosc1 (exosome component 1)
- Exosc10 (exosome component 10)
- Exosc2 (exosome component 2)
- Exosc4 (exosome component 4)
- Exosc7 (exosome component 7)
- Exosc8 (exosome component 8)
- Exosc9 (exosome component 9)
- Fcf1 (FCF1 rRNA processing protein)
- Fdxacb1 (ferredoxin-fold anticodon binding domain containing 1)
- Gar1 (GAR1 ribonucleoprotein)
- Gtf2h5 (general transcription factor IIH, polypeptide 5)
- Gtpbp4 (GTP binding protein 4)
- Kri1 (KRI1 homolog)
- Lsm6 (LSM6 homolog, U6 small nuclear RNA and mRNA degradation associated)
- Mak16 (MAK16 homolog)
- Mettl15 (methyltransferase like 15)
- Mphosph6 (M phase phosphoprotein 6)
- Naf1 (nuclear assembly factor 1 ribonucleoprotein)
- Nat10 (N-acetyltransferase 10)
- Ngdn (neuroguidin, EIF4E binding protein)
- Nhp2 (NHP2 ribonucleoprotein)
- Nob1 (NIN1/RPN12 binding protein 1 homolog)
- Noc4l (NOC4 like)
- Nol10 (nucleolar protein 10)
- Nol11 (nucleolar protein 11)
- Nol7 (nucleolar protein 7)
- Nol9 (nucleolar protein 9)
- Nop10 (NOP10 ribonucleoprotein)
- Nop14 (NOP14 nucleolar protein)
- Nop9 (NOP9 nucleolar protein)
- Npm1 (nucleophosmin 1)
- Nsa2 (NSA2 ribosome biogenesis homolog)
- Nsun5 (NOL1/NOP2/Sun domain family, member 5)
- Nsun6 (NOL1/NOP2/Sun domain family member 6)
- Pak1ip1 (PAK1 interacting protein 1)
- Prkdc (protein kinase, DNA activated, catalytic polypeptide)
- Pwp2 (PWP2 periodic tryptophan protein homolog (yeast))
- Rbm34 (RNA binding motif protein 34)
- Rexo1 (REX1, RNA exonuclease 1)
- Rexo5 (RNA exonuclease 5)
- Riok1 (RIO kinase 1)
- Riok2 (RIO kinase 2)
- Riok3 (RIO kinase 3)
- Rpl35 (ribosomal protein L35)
- Rpl37 (ribosomal protein L37)
- Rpl7a (ribosomal protein L7A)
- Rpl7l1 (ribosomal protein L7-like 1)
- Rpp40 (ribonuclease P 40 subunit)
- Rps13 (ribosomal protein S13)
- Rps14 (ribosomal protein S14)
- Rps21 (ribosomal protein S21)
- Rpusd1 (RNA pseudouridylate synthase domain containing 1)
- Rpusd2 (RNA pseudouridylate synthase domain containing 2)
- Rpusd3 (RNA pseudouridylate synthase domain containing 3)
- Rpusd4 (RNA pseudouridylate synthase domain containing 4)
- Rrs1 (ribosome biogenesis regulator 1)
- Sart1 (squamous cell carcinoma antigen recognized by T cells 1)
- Sde2 (SDE2 telomere maintenance homolog (S. pombe))
- Slx9 (SLX9 ribosome biogenesis factor)
- Snu13 (SNU13 homolog, small nuclear ribonucleoprotein (U4/U6.U5))
- Spout1 (SPOUT domain containing methyltransferase 1)
- Srfbp1 (serum response factor binding protein 1)
- Tfb2m (transcription factor B2, mitochondrial)
- Trmt112 (tRNA methyltransferase 11-2)
- Tsr1 (TSR1 20S rRNA accumulation)
- Tsr2 (TSR2 20S rRNA accumulation)
- Urb1 (URB1 ribosome biogenesis 1 homolog (S. cerevisiae))
- Utp23 (UTP23 small subunit processome component)
- Utp3 (UTP3 small subunit processome component)
- Utp4 (UTP4 small subunit processome component)
- Utp6 (UTP6 small subunit processome component)
- Wdr12 (WD repeat domain 12)
- Wdr3 (WD repeat domain 3)
- Wdr43 (WD repeat domain 43)
- Wdr46 (WD repeat domain 46)
- Zcchc4 (zinc finger, CCHC domain containing 4)
- Znhit3 (zinc finger, HIT type 3)
- Znhit6 (zinc finger, HIT type 6)

Identifier: GO:0006364
Parent terms: is a RNA processing; is a rRNA metabolic process; part of ribosome biogenesis
Child terms with annotated genes: rRNA modification (32); maturation of 5.8S rRNA (38); maturation of LSU-rRNA (31); endonucleolytic cleavage of tricistronic rRNA transcript (SSU-rRNA, 5.8S rRNA, LSU-rRNA) (21); maturation of 5S rRNA (1); rRNA 5'-end processing (5); maturation of SSU-rRNA (53); rRNA 3'-end processing (13)
